Organism: Homo sapiens
Source: CellMarker 2.0
Tissue: Undefined
Condition: normal

Marker genes (30):
- BST1 (bone marrow stromal cell antigen 1): reported as CD157; company (PMID )
- ITGB3 (integrin subunit beta 3): reported as CD61; company (PMID )
- TLR1 (toll like receptor 1): company (PMID )
- GD2: company (PMID )
- ITGB1 (integrin subunit beta 1): reported as CD29; company (PMID )
- ITGAV (integrin subunit alpha V): reported as CD51; company (PMID )
- VCAM1 (vascular cell adhesion molecule 1): reported as CD106; company (PMID )
- THY1 (Thy-1 cell surface antigen): reported as CD90; company (PMID )
- ITGA4 (integrin subunit alpha 4): company (PMID )
- TIMP1 (TIMP metallopeptidase inhibitor 1): company (PMID )
- MME (membrane metalloendopeptidase): reported as CD10; company (PMID )
- TIMP2 (TIMP metallopeptidase inhibitor 2): company (PMID )
- ICAM1 (intercellular adhesion molecule 1): reported as CD54; company (PMID )
- TLR4 (toll like receptor 4): company (PMID )
- LT-betaR: company (PMID )
- TLR3 (toll like receptor 3): company (PMID )
- Podoplanin: company (PMID )
- MMP9 (matrix metallopeptidase 9): company (PMID )
- TLR2 (toll like receptor 2): company (PMID )
- PDGFRA (platelet derived growth factor receptor alpha): company (PMID )
- ICAM2 (intercellular adhesion molecule 2): reported as CD102; company (PMID )
- MMP1 (matrix metallopeptidase 1): company (PMID )
- Stro-1: company (PMID )
- MMP2 (matrix metallopeptidase 2): company (PMID )
- PDGFRB (platelet derived growth factor receptor beta): company (PMID )
- PECAM1 (platelet and endothelial cell adhesion molecule 1): reported as CD31; company (PMID )
- CD34 (CD34 molecule): company (PMID )
- KIT (KIT proto-oncogene, receptor tyrosine kinase): reported as CD117; company (PMID )
- ICAM3 (intercellular adhesion molecule 3): reported as CD50; company (PMID )
- MADCAM1 (mucosal vascular addressin cell adhesion molecule 1): company (PMID )

Cell type: Stromal cell, Undefined
Cell Ontology: CL:0000499
